Organism: Mus musculus
Source: miEAA, GO Annotations indirect mature

microRNAs (1):
mmu-miR-29a-3p

microRNA set: positive regulation of deadenylation-independent decapping of nuclear-transcribed mRNA (GO:1901835)
